Pathway: BIOCARTA_RELA_PATHWAY
Species: Rattus norvegicus
Database: MSigDB C2, Enrichment Map gene sets
Note: members projected from human orthologs

Genes (14):
Ikbkg, Nfkb1, Fadd, Ripk1, Tnf, Tnfrsf1b, Traf6, Chuk, Crebbp, Ikbkb, Rela, Tradd, Nfkbia, Tnfrsf1a
